paranode region of axon (GO:0033270)
Mus musculus, miEAA, GO Annotations indirect mature

microRNAs (40):
- mmu-miR-467g
- mmu-miR-669m-3p
- mmu-miR-340-5p
- mmu-miR-466a-5p
- mmu-miR-466k
- mmu-miR-24-3p
- mmu-miR-17-5p
- mmu-miR-15a-5p
- mmu-miR-466d-5p
- mmu-miR-30e-5p
- mmu-miR-181a-5p
- mmu-miR-466f-3p
- mmu-miR-7b-5p
- mmu-miR-669f-3p
- mmu-miR-297a-5p
- mmu-let-7b-5p
- mmu-miR-26a-5p
- mmu-miR-362-5p
- mmu-miR-425-5p
- mmu-miR-466n-3p
- mmu-miR-335-3p
- mmu-miR-467f
- mmu-miR-345-3p
- mmu-miR-466l-5p
- mmu-miR-34b-5p
- mmu-miR-466i-5p
- mmu-miR-297b-3p
- mmu-miR-758-3p
- mmu-miR-466a-3p
- mmu-miR-466p-5p
- mmu-miR-301b-3p
- mmu-miR-466e-5p
- mmu-miR-883b-5p
- mmu-miR-466d-3p
- mmu-miR-1197-3p
- mmu-miR-223-3p
- mmu-miR-541-5p
- mmu-miR-9-5p
- mmu-miR-466e-3p
- mmu-miR-1187
